Phenotype: decreased protein phosphorylation during glucose starvation
Species: Schizosaccharomyces pombe
Database: PomBase single-locus phenotype annotations
Description: A cellular process phenotype in which the phosphorylation of one or more specific proteins occurs to a lower extent than normal when the cell is subject to glucose starvation.
Identifier: FYPO:0005749
Synonyms: decreased protein phosphorylation during glucose depletion; decreased protein phosphorylation during glucose deprivation; reduced protein phosphorylation during glucose starvation
Parent terms: is a decreased protein phosphorylation

Genes whose perturbation gives this phenotype (8):
- cbs2 (protein kinase activator): cbs2delta (deletion, Western blot assay) PMID:22140232
- cgs1 (cAMP-dependent protein kinase regulatory subunit Cgs1): cgs1delta (deletion, Western blot assay) PMID:11739717
- epe1 (Jmjc domain-containing protein Epe1): epe1delta (deletion, Western blot assay) PMID:28600551; epe1-H297A (amino_acid_mutation, Not assayed or wild type, Western blot assay) PMID:28600551; epe1-K314A (amino_acid_mutation, Not assayed or wild type, Western blot assay) PMID:28600551
- jmj1 (histone demethylase Jmj1): jmj1delta (deletion, Western blot assay) PMID:28600551
- msc1 (Swr1 complex histone demethylase subunit Msc1): msc1delta (deletion, Western blot assay) PMID:28600551
- scr1 (DNA-binding transcription repressor, glucose sensing, Scr1): scr1-S235A,S332A,S333A,S408A,S410A (amino_acid_mutation, Not assayed or wild type, Western blot assay) PMID:22140232
- ssp2 (AMP-activated serine/threonine-protein kinase catalytic subunit Ssp2): ssp2delta (deletion, Western blot assay) PMID:22140232
- sty1 (mitogen-activated protein kinase Sty1): sty1delta (deletion, Western blot assay) PMID:31911490
